Organism: Homo sapiens
Source: KEA3, STRING library
Content: functional partners from STRING

Associated proteins (1130):
A1BG-AS1, AANAT, ABL1, ABL2, ABTB1, ACACA, ACACB, ACSBG1, ACSBG2, ACSL3, ACSL4, ACTL7B, ACTR2, ACVR1, ACVR1B, ACVR1C, ACVR2A, ACVR2B, ACVRL1, ADAM2, ADAM20, AHI1, AIF1, AIF1L, AK2,
AK3, AK4, AK7, AK8, AK9, AKAP3, AKT1, AKT2, AKT3, ALK, AMBRA1, AMHR2, AMN1, ANK1, ANK2, ANK3, ANKAR, ANKDD1A, ANKDD1B, ANKEF1, ANKFY1, ANKHD1, ANKK1, ANKLE1, ANKMY2,
ANKRA2, ANKRD1, ANKRD10, ANKRD16, ANKRD17, ANKRD18A, ANKRD18B, ANKRD2, ANKRD20A1, ANKRD20A2P, ANKRD20A3P, ANKRD20A4P, ANKRD22, ANKRD23, ANKRD24, ANKRD26, ANKRD27, ANKRD28, ANKRD29, ANKRD30A, ANKRD30B, ANKRD30BL, ANKRD35, ANKRD36, ANKRD36B,
ANKRD36C, ANKRD37, ANKRD39, ANKRD42, ANKRD44, ANKRD46, ANKRD49, ANKRD50, ANKRD52, ANKRD53, ANKRD54, ANKRD55, ANKRD6, ANKRD60, ANKRD61, ANKRD62, ANKRD63, ANKRD65, ANKRD66, ANKRD7, ANKRD9, ANKS1A, ANKS1B, ANKS3, ANKS4B,
ANKS6, ANOS1, ANXA11, ARAF, ARF1, ARF3, ARF4, ARF5, ARF6, ARHGAP10, ARHGAP26, ARHGAP42, ARL1, ARL10, ARL11, ARL13B, ARL14, ARL15, ARL16, ARL17A, ARL17B, ARL3, ARL4A, ARL4C, ARL4D,
ARL5A, ARL5B, ARL5C, ARL6, ARL8A, ARL8B, ARL9, ARRDC1, ARRDC2, ARRDC3, ARRDC4, ARRDC5, ASB1, ASB10, ASB11, ASB12, ASB13, ASB14, ASB15, ASB16, ASB18, ASB2, ASB3, ASB4, ASB5,
ASB6, ASB7, ASB8, ASB9, ASCL1, ASZ1, ATG4A, ATG4B, ATG4C, ATG4D, ATP10A, ATP10B, ATP10D, ATP11A, ATP11B, ATP11C, ATP2A1, ATP2A2, ATP2A3, ATP2C1, ATP2C2, ATP6V1A, ATP8A1, ATP8A2, ATP8B1,
ATP8B2, ATP8B3, ATP8B4, ATR, AURKA, AURKB, AURKC, AXL, BARD1, BCL2L10, BCL3, BIRC6, BLK, BMP15, BMPR1A, BMPR1B, BMPR2, BMX, BOLA2, BOLA2B, BOLL, BRAF, BRD2, BRIX1, BRSK1,
BRSK2, BTBD8, BTK, CAB39, CAB39L, CABP1, CABP2, CABP4, CABP5, CABP7, CALB1, CALB2, CALM1, CALM2, CALM3, CALML3, CALML4, CALML5, CALML6, CALN1, CAMK1, CAMK1D, CAMK1G, CAMK4, CAMKK1,
CAMKK2, CASKIN1, CASKIN2, CAT, CCDC144A, CCDC28B, CCNA1, CCNA2, CCNB1, CCNB2, CCNB3, CCNC, CCNE1, CCNE2, CCNF, CCNG1, CCNG2, CCNI, CCNI2, CCNJL, CCNO, CCNP, CCT6A, CCT6B, CDC14A,
CDC14B, CDC25A, CDC25B, CDC25C, CDC42, CDC42BPA, CDC42BPB, CDC42BPG, CDK1, CDK10, CDK12, CDK13, CDK14, CDK15, CDK16, CDK17, CDK18, CDK2, CDK20, CDK3, CDK4, CDK5, CDK6, CDK7, CDK9,
CDKL1, CDKL2, CDKL4, CDKN2A, CDKN2B, CDKN2C, CDKN2D, CDKN3, CENPI, CEP97, CETN1, CETN2, CETN3, CFAP52, CHEK1, CHEK2, CHP1, CHP2, CHRAC1, CHUK, CIB1, CIB2, CIB3, CIB4, CIRBP,
CIT, CLXN, CNBD2, CNTRL, CPEB3, CPLANE2, CPXCR1, CSK, CSNK1A1L, CSNK1D, CSNK1E, CSNK2A1, CSNK2A2, CSNK2A3, CTTNBP2, CYCS, CYLC1, DAPK2, DAPK3, DAZL, DCAF11, DDX25, DHCR24, DICER1, DIRAS1,
DIRAS2, DIRAS3, DMPK, DNAAF1, DNAAF11, DNAH1, DNAJA1, DNAJA2, DNAJA4, DNAJB4, DNAJB7, DNAJC10, DNAJC17, DNAJC27, DNAJC5B, DNAJC6, DNAL1, DNHD1, DRC3, DRC8, DROSHA, DSTYK, DUSP1, DUSP10, DUSP12,
DUSP13B, DUSP14, DUSP15, DUSP16, DUSP18, DUSP19, DUSP2, DUSP21, DUSP22, DUSP23, DUSP26, DUSP28, DUSP29, DUSP3, DUSP4, DUSP5, DUSP6, DUSP7, DUSP8, DUSP9, DYNLL2, DYNLT3, EDF1, EEF1D, EEF2,
EFCAB11, EFCAB13, EFCAB3, EFCAB6, EFCAB7, EFCAB9, EFL1, EIF2AK1, EIF2AK4, EIF4B, EIF4H, ELOVL2, EMC1, EML4, EPHA1, EPHA10, EPHA2, EPHA3, EPHA4, EPHA5, EPHA6, EPHA7, EPHA8, EPHB1, EPHB2,
EPHB3, EPHB4, EPHB6, EPM2A, EPPIN, EQTN, ERAS, ERN1, ERN2, ESPL1, ESPN, ESPNL, EXOC6, EXOC6B, EXOC7, FAIM, FAM229A, FAM24A, FANK1, FAU, FBXL12, FBXL13, FBXL14, FBXL15, FBXL16,
FBXL17, FBXL19, FBXL22, FBXL3, FBXL4, FBXL6, FBXL7, FBXL9P, FBXO39, FBXO42, FEM1A, FEM1B, FEM1C, FER, FES, FGF17, FGR, FLCN, FMR1, FOXA1, FOXA2, FOXA3, FOXJ1, FOXO4, FRK,
FSHB, FSHR, FYN, GABPB1, GABPB2, GADD45B, GAK, GAPVD1, GAS7, GEM, GMCL1, GPD1, GPD1L, GPI, GPN2, GPR37L1, GRID2IP, GRTP1, GSK3A, GSK3B, GTF3C2, GUCA1A, GUCA1B, GUCA1C, H1-7,
H6PD, HACE1, HASPIN, HCK, HDAC1, HDAC10, HDAC11, HDAC2, HDAC3, HDAC4, HDAC5, HDAC6, HDAC7, HDAC8, HDAC9, HIP1, HIP1R, HNRNPA0, HNRNPA1, HNRNPA1L2, HNRNPA2B1, HNRNPA3, HNRNPAB, HNRNPC, HNRNPCL1,
HNRNPCL2, HNRNPD, HNRNPDL, HPCA, HPCAL1, HPCAL4, HRAS, HSF1, HSF2, HSF2BP, HSF4, HSFX1, HSFX2, HSP90AA1, HSPA1L, HSPA4L, HSPA9, HUS1, HUS1B, HYAL1, HYAL4, IGF1R, IKBKB, IKBKE, IKZF3,
ILK, ILKAP, IMP4, INSL3, INSR, INSRR, INVS, IQCF6, IRAK1, IRAK2, IRAK3, IRAK4, ISG15, ITK, JAK1, JAK2, JAK3, KANK1, KANK2, KANK3, KANK4, KCMF1, KCNIP1, KCNIP2, KCNIP3,
KCNIP4, KDM2A, KDM2B, KDM6B, KDM7A, KIDINS220, KLHDC1, KLHDC10, KLHDC2, KLHDC9, KRAS, KSR1, KSR2, LCK, LGI3, LIMK1, LIMK2, LONRF2, LRGUK, LRRC23, LRRC43, LRRC46, LRRC49, LRRC56, LRRC61,
LRRC9, LRRCC1, LRRIQ1, LRRIQ3, LRRK1, LRRK2, LSM2, LTK, LYN, MAD2L1BP, MAGOH, MAGOHB, MALRD1, MAMDC4, MAP2K1, MAP2K2, MAP2K3, MAP2K5, MAP2K6, MAP2K7, MAP3K1, MAP3K10, MAP3K11, MAP3K14, MAP3K19,
MAP3K2, MAP3K20, MAP3K21, MAP3K3, MAP3K7, MAP3K8, MAP3K9, MAPK1, MAPK10, MAPK11, MAPK12, MAPK13, MAPK14, MAPK15, MAPK3, MAPK4, MAPK6, MAPK7, MAPK8, MAPK9, MAST1, MATK, MCM2, MCM9, MERTK,
MET, MIB1, MIB2, MLKL, MOK, MOS, MOV10L1, MPHOSPH8, MRAS, MRPL44, MST1R, MTOR, MTPN, MUSK, MYL1, MYL10, MYL11, MYL12A, MYL12B, MYL2, MYL3, MYL4, MYL5, MYL6, MYL6B,
MYL7, MYL9, MYLK4, MYO3A, MYO3B, NAA15, NAP1L1, NAP1L2, NAP1L3, NAP1L4, NAP1L5, NAP1L6P, NCALD, NCS1, NEK2, NEK6, NEK7, NFKB1, NFKB2, NFKBIA, NFKBIB, NFKBID, NFKBIE, NFKBIZ, NFYC,
NIM1K, NKPD1, NME8, NPAP1, NR6A1, NRARP, NRAS, NT5C1B, NTRK1, NTRK2, NTRK3, NUDT12, NUP37, OASL, OCM, OCM2, ODF1, OPHN1, OPRPN, OR7C1, OSGIN2, OVOL1, OXSR1, PAAF1, PAK1,
PAK2, PAK3, PAK4, PASK, PBK, PCDHGC5, PCSK9, PDE2A, PDIK1L, PDP1, PDP2, PDPK1, PEX5L, PGK2, PHF2, PHF8, PHKG1, PHKG2, PHLPP2, PI4KA, PI4KB, PIDD1, PIK3C2A, PIK3C2B, PIK3C2G,
PIK3C3, PIK3CA, PIK3CB, PIK3CD, PIK3CG, PIM2, PIWIL1, PJA1, PKDCC, PKMYT1, PKN1, PKN2, PKN3, PLOD2, PLPP1, PLPP3, PLRG1, PNCK, PNKP, PNPLA6, PNPLA7, POLG, POLH, POLI, PP2D1,
PPEF1, PPEF2, PPM1A, PPM1B, PPM1D, PPM1E, PPM1F, PPM1G, PPM1K, PPM1L, PPM1N, PPP1CA, PPP1CB, PPP1CC, PPP1R12A, PPP1R12B, PPP1R12C, PPP1R16A, PPP1R16B, PPP1R27, PPP1R7, PPP2CA, PPP2CB, PPP2R2A, PPP2R2B,
PPP2R2C, PPP2R2D, PPP2R5A, PPP2R5B, PPP2R5C, PPP2R5D, PPP2R5E, PPP3CA, PPP3CB, PPP3CC, PPP3R1, PPP3R2, PPP4C, PPP5C, PPP5D1P, PPP6C, PPTC7, PRC1, PRDM6, PRDX4, PRKAB1, PRKAB2, PRKACA, PRKACB, PRKACG,
PRKAG1, PRKAG2, PRKAG3, PRKAR1A, PRKAR1B, PRKAR2A, PRKAR2B, PRKCD, PRKCE, PRKCH, PRKCI, PRKCQ, PRKCZ, PRKDC, PRKG1, PRKG2, PRKN, PRKX, PRM2, PRP4K, PRR30, PSKH1, PSKH2, PSMD10, PTEN,
PTK6, PTK7, PTPDC1, PTTG1, PTTG2, PVALB, RAB11A, RAB11B, RAB12, RAB14, RAB25, RAB2A, RAB2B, RAB39A, RAB39B, RAB3IL1, RAB3IP, RAB42, RAB4A, RAB4B, RABEPK, RABGEF1, RABL2A, RABL2B, RAC1,
RAC2, RAC3, RACK1, RAD1, RAD17, RAD23A, RAD23B, RAD51B, RAD9A, RAD9B, RAF1, RAI14, RALA, RALB, RALY, RALYL, RANGAP1, RAP1A, RAP1B, RAP2A, RAP2B, RAP2C, RASD1, RASD2, RASL10A,
RASL10B, RASL11A, RASL11B, RASL12, RBCK1, RBM3, RBM34, RCVRN, REM1, REM2, RERG, RERGL, RFXANK, RHBDL3, RHEB, RHEBL1, RHOA, RHOB, RHOBTB1, RHOBTB2, RHOBTB3, RHOC, RHOD, RHOF, RHOG,
RHOH, RHOJ, RHOQ, RHOT1, RHOT2, RHOU, RHOV, RIN3, RIPK1, RIPK2, RIPK3, RIPK4, RIT1, RIT2, RNASEL, RND1, RND2, RND3, RNF138, RNF148, RNF20, RNF40, ROCK1, ROCK2, ROR1,
ROR2, ROS1, RPS6KB1, RPS6KB2, RPTOR, RRAD, RRAS, RRAS2, RRM2, RRM2B, RXFP2, SBDS, SCGN, SEPTIN12, SEPTIN3, SEPTIN9, SFN, SGK1, SGK2, SGK3, SH3PXD2A, SH3PXD2B, SHANK1, SHANK2, SLC25A47,
SLC2A10, SLC2A12, SLC2A13, SLC2A6, SLC2A8, SLC9A5, SLC9A8, SLF1, SLIRP, SMG1, SNCAIP, SNX1, SNX2, SNX30, SNX4, SNX7, SNX8, SOD2, SOX13, SOX5, SOX6, SPAG1, SPAG16, SPAM1, SPATA16,
SPATA21, SPHKAP, SPO11, SRC, SREBF2, SRMS, SRPK1, SRPK2, SRPK3, SRSF10, SRSF12, SSH1, SSH2, SSH3, STK16, STK17A, STK17B, STK24, STK25, STK26, STK3, STK32A, STK32B, STK32C, STK33,
STK35, STK36, STK38, STK38L, STK39, STK4, STRADA, STRADB, STRBP, STXBP1, STXBP2, STXBP3, STYX, STYXL1, STYXL2, SURF6, SYCP1, SYK, TAB1, TANC1, TANC2, TBC1D2, TBC1D2B, TBC1D30, TBC1D3B,
TBK1, TCFL5, TEC, TEN1-CDK3, TENT4A, TESC, TESK1, TESK2, TESMIN, TEX101, TGFBR1, TGFBR2, TLE3, TMEM54, TNKS, TNKS2, TNNC1, TNNC2, TNNI3K, TNP1, TNP2, TNS1, TNS2, TNS3, TNS4,
TONSL, TPTE, TPTE2, TRA2A, TRA2B, TRIM23, TRIM27, TRIP12, TRNAU1AP, TRPA1, TRRAP, TSKS, TSSK4, TSSK6, TTC28, TTC9B, TXK, TXNDC2, TXNIP, TXNRD1, TYK2, TYRO3, UACA, UBA7, UBB,
UBBP4, UBC, UBD, UBE2A, UBE2B, UBL4A, UBL4B, UBQLNL, UBXN8, ULK1, ULK3, USH1G, USP1, USP11, USP32, USP6, VAC14, VSNL1, WDR13, WDR27, WDR31, WDR38, WDR45, WDR45B, WDR49,
WDR5, WDR59, WDR5B, WDR88, WDR90, WEE1, WEE2, WSB1, WSB2, XPO1, XRCC6, XRN1, YES1, YTHDF1, YTHDF2, YTHDF3, YWHAB, YWHAE, YWHAG, YWHAH, YWHAQ, YWHAZ, ZAP70, ZBTB12, ZBTB25,
ZBTB8A, ZBTB8B, ZCRB1, ZFAND4, ZFP69

Kinase: TSSK3 (testis specific serine kinase 3)
